Organism: Homo sapiens
Source: DisGeNET, all sources
Class: Finding

Score 0.1 to 0.3 (28):
CASR CD247 CFTR CPA1 CTLA4 HLA-DPA1 HLA-DPB1 HLA-DRB1 IL2RA IL2RB IL6 MIF PRSS1 PRSS2 PRTN3 PTPN2 SPINK1 STAT4 TNFRSF1A KMT2B CTRC PTPN22 NLRC4 ANKRD55 NLRP12
NLRP3 LACC1 UNC80

Disease: Elevated C-reactive protein level
UMLS: C4023452
